Organism: Homo sapiens
Source: Alliance of Genome Resources disease annotations
Evidence codes: IDA direct assay; IEA electronic annotation; IEP expression pattern; IMP mutant phenotype

Associated genes (16):
- ITGAM (integrin subunit alpha M): marker, IEP PMID:20816321
- CSF3 (colony stimulating factor 3): implicated, IDA PMID:16224058; IDA PMID:23294128
- NOS3 (nitric oxide synthase 3): implicated, IMP PMID:12171788 | implicated via orthology, IEA based on Nos3 (Rno)
- HIF1A (hypoxia inducible factor 1 subunit alpha): marker via orthology, IEA based on Hif1a (Rno)
- DLL4 (delta like canonical Notch ligand 4): implicated, IDA PMID:35301145
- GPT (glutamic--pyruvic transaminase): marker via orthology, IEA based on Gpt (Rno)
- VEGFA (vascular endothelial growth factor A): implicated via orthology, IEA based on Vegfa (Rno)
- HMOX1 (heme oxygenase 1): implicated via orthology, IEA based on Hmox1 (Rno)
- PTGIS (prostaglandin I2 synthase): implicated via orthology, IEA based on Ptgis (Rno) | implicated, IMP PMID:12586736; IMP PMID:14568901
- PPBP (pro-platelet basic protein): marker, IEP PMID:30638058
- CS (citrate synthase): implicated via orthology, IEA based on Cs (Rno)
- GRK2 (G protein-coupled receptor kinase 2): implicated via orthology, IEA based on Grk2 (Rno)
- FGFR1 (fibroblast growth factor receptor 1): marker via orthology, IEA based on Fgfr1 (Rno)
- EPO (erythropoietin): implicated, IDA PMID:23294128
- ETV2 (ETS variant transcription factor 2): implicated, IDA PMID:28424975; IDA PMID:28466428
- HGF (hepatocyte growth factor): implicated, IDA PMID:15238569

Disease: limb ischemia
An ischemia that is characterized by low blood supply to tissues in the limb due to interruption in the arterial blood supply.
Identifier: DOID:0050852
Parent terms: is a ischemia
